Organism: Homo sapiens
Source: KEA3, HIPPIE library
Content: binding partners from HIPPIE

Interacting proteins (76):
ABL1, APP, ARHGEF11, ARHGEF2, CBY1, CDC42, CDC5L, CDH1, CDK6, DDX6, DLST, EGFR, EZR, FBXO25, FGF1, FGFR2, G3BP1, G6PD, GATAD2A, GRB2, H1-1, HECW2, ITGAV, ITGB3, ITGB5,
KCTD3, KIF13B, LAMP1, LATS2, LIMK1, LRRK1, MDM2, MMP2, MTUS2, MYLK2, NAA20, NAA25, NCK1, NEAT1, NTRK1, PAK4, PAK5, PAK6, PARD6A, POT1, PPARG, PPM1A, PPM1B, PTPN4, PTPN7,
PXN, RAB3IP, RAC1, RAN, RCC2, RHOU, RHOV, SFN, SH3RF2, SNW1, SRC, SRPK1, SRPK2, STYX, SUPT5H, TERF1, TMEM17, TMPRSS11A, TP53, XPO1, YES1, YWHAB, YWHAG, YWHAH, YWHAQ,
YWHAZ

Kinase: PAK4 (p21 (RAC1) activated kinase 4)
